ICX5609272
Homo sapiens, Probes & Drugs

Targets (17):
- GABRA5 (gamma-aminobutyric acid type A receptor subunit alpha5): biochemical pActivity 6.9
- GABRG2 (gamma-aminobutyric acid type A receptor subunit gamma2): biochemical pActivity 6.9
- GABRA1 (gamma-aminobutyric acid type A receptor subunit alpha1): biochemical pActivity 6.9
- GABRB3 (gamma-aminobutyric acid type A receptor subunit beta3): biochemical pActivity 6.9
- GABRA3 (gamma-aminobutyric acid type A receptor subunit alpha3): biochemical pActivity 6.9
- GABRA6 (gamma-aminobutyric acid type A receptor subunit alpha6): biochemical pActivity 6.9
- GABRE (gamma-aminobutyric acid type A receptor subunit epsilon): biochemical pActivity 6.9
- GABRG1 (gamma-aminobutyric acid type A receptor subunit gamma1): biochemical pActivity 6.9
- GABRQ (gamma-aminobutyric acid type A receptor subunit theta): biochemical pActivity 6.9
- GABRG3 (gamma-aminobutyric acid type A receptor subunit gamma3): biochemical pActivity 6.9
- GABRP (gamma-aminobutyric acid type A receptor subunit pi): biochemical pActivity 6.9
- GABRD (gamma-aminobutyric acid type A receptor subunit delta): biochemical pActivity 6.9
- GABRB2 (gamma-aminobutyric acid type A receptor subunit beta2): biochemical pActivity 6.9
- GABRA4 (gamma-aminobutyric acid type A receptor subunit alpha4): biochemical pActivity 6.9
- GABRA2 (gamma-aminobutyric acid type A receptor subunit alpha2): biochemical pActivity 6.9
- GABRB1 (gamma-aminobutyric acid type A receptor subunit beta1): biochemical pActivity 6.9
- TSPO (translocator protein): biochemical pActivity 7.46
